Organism: Homo sapiens
Source: miEAA, miRTarBase mature

microRNAs (1):
hsa-miR-335-5p

microRNA set: SERPINF1
